Organism: Homo sapiens
Source: miEAA, miRTarBase mature

microRNAs (2):
hsa-miR-218-5p, hsa-miR-320a-3p

microRNA set: CTNNAL1
